Organism: Saccharomyces cerevisiae S288C
Source: Gene Ontology annotations
Aspect: molecular function
Evidence codes: IDA direct assay

Complexes and other annotated entities (1):
- MEI5-SAE3 recombination assembly factor complex: enables, IDA PMID:41206037

GO term: DNA strand exchange activator activity
Binds to and increases a DNA strand exchange activity.
Identifier: GO:0140619
Parent terms: is a enzyme activator activity
